Organism: Drosophila melanogaster
Source: Gene Ontology annotations
Aspect: biological process
Evidence codes: IDA direct assay; IEA electronic annotation; IMP mutant phenotype; ISS sequence or structural similarity

Genes annotated directly (4):
- Usp12-46 (Ubiquitin-specific protease 12/46): involved in, IEA; ISS
- scny (scrawny): involved in, IMP PMID:19039105; IEA
- CYLD (Cylindromatosis): involved in, IDA PMID:17553907; IEA
- Usp7 (Ubiquitin-specific protease 7): involved in, IEA; ISS

Genes annotated directly: involved in, IEA (23):
Usp39, CG4968, Usp20-33, Usp32, Usp15-31, Usp1, Usp30, puf, CG2224, Usp5, Usp47, Usp16-45, Josd, Usp2, DUBAI, Usp14, Uch-L5R, not, ec, faf, Usp8, Usp10, Uch-L5

Further genes annotated to more specific terms (3):
trbd, CG14142, CG7332

GO term: protein deubiquitination
The removal of one or more ubiquitin groups from a protein.
Identifier: GO:0016579
Synonyms: deubiquitination; protein deubiquitinylation; protein deubiquitylation
Parent terms: is a protein modification by small protein removal
Child terms with annotated genes: protein K11-linked deubiquitination (1); protein K6-linked deubiquitination (1); protein K63-linked deubiquitination (3); protein K48-linked deubiquitination (2); protein deubiquitination involved in ubiquitin-dependent protein catabolic process (1)
